Organism: Danio rerio
Source: FishEnrichr library GO Biological Process 2018
Set type: genes annotated to a Gene Ontology biological process

Genes (15):
- clp1 (cleavage factor polyribonucleotide kinase subunit 1)
- cpsf1 (cleavage and polyadenylation specific factor 1)
- cpsf3 (cleavage and polyadenylation specific factor 3)
- cpsf6 (cleavage and polyadenylation specific factor 6)
- fip1l1a (factor interacting with PAPOLA and CPSF1a)
- fip1l1b (factor interacting with PAPOLA and CPSF1b)
- nudt21 (nudix hydrolase 21)
- papola (poly(A) polymerase alpha)
- papolg (poly(A) polymerase gamma)
- pcf11 (PCF11 cleavage and polyadenylation factor subunit)
- ssu72 (SSU72 homolog, RNA polymerase II CTD phosphatase)
- tent2 (terminal nucleotidyltransferase 2)
- tent4a (terminal nucleotidyltransferase 4A)
- tut1 (terminal uridylyl transferase 1, U6 snRNA-specific)
- wdr33 (WD repeat domain 33)

Gene set: RNA polyadenylation (GO:0043631)
